Organism: Saccharomyces cerevisiae S288C
Source: Saccharomyces Genome Database phenotype annotations

Genes whose perturbation gives this phenotype (4):
- ATG34 (Atg34p): null, heterozygous diploid, systematic mutation set PMID:14718172
- RPO31 (DNA-directed RNA polymerase III core subunit RPO31): null, heterozygous diploid, systematic mutation set PMID:14718172
- YOR170W: null, heterozygous diploid, systematic mutation set PMID:14718172
- YOR318C: null, heterozygous diploid, systematic mutation set PMID:14718172

Phenotype: resistance to chemicals: decreased (thalidomide)
Parent terms: is a resistance to chemicals: decreased
